Disease: multiple familial trichoepithelioma 1
Species: Rattus norvegicus
Database: Rat Genome Database disease ontology annotations
Description: A facial dermatosis that has material basis in heterozygous mutation in the CYLD gene on chromosome 16q12.
Identifier: DOID:0061187
Synonyms: Brooke-Fordyce trichoepitheliomas; EAC; epithelioma adenoides cysticum of Brooke; hereditary multiple benign cystic epithelioma; MFT1
Parent terms: is a autosomal dominant disease; is a facial dermatosis
Evidence codes: ISO sequence orthology

Genes annotated directly (1):
- Cyld (CYLD lysine 63 deubiquitinase): ISO from OMIM; ISO from ClinVar PMID:10835629
